Organism: Schizosaccharomyces pombe
Source: PomBase single-locus phenotype annotations

Genes whose perturbation gives this phenotype (4):
- cbp1 (ARS-binding protein Cbp1): cbp1delta (deletion, Other) PMID:27343236
- clr6 (class 1 histone deacetylase Clr6): clr6-1 (amino_acid_mutation, Not assayed or wild type, Other) PMID:27343236
- set1 (histone H3-K4 methyltransferase Set1): set1delta (deletion, Other) PMID:27343236; set1-F (fusion_or_chimera, Not assayed or wild type, Other) PMID:27343236; set1-SET (fusion_or_chimera, Not assayed or wild type, Other) PMID:27343236
- sre1 (transcription factor Sre1): sre1-N (partial_amino_acid_deletion, Not assayed or wild type, Other) PMID:27343236

Phenotype: increased transposition
A cellular process phenotype observed in the vegetative growth phase of the life cycle in which the occurrence of transposition is increased.
Identifier: FYPO:0000594
Synonyms: increased transposable element transposition; increased transposition during vegetative growth
Parent terms: is a abnormal transposition
